# Validated transcriptional targets of deltaNp63 isoforms

Organism: Homo sapiens
Source: Harmonizome dataset PID Pathways
Set type: pathway
Association: protein-pathway associations from curated pathways
Measurement: association by literature curation

Genes (45):
VDR, PPP2R5A, FOSL2, NOTCH1, STXBP4, ATM, ADRM1, RAB38, WWP1, DLX5, MDM2, RACK1, RUNX1, TP63, RRAD, IL1A, HBP1, KRT14, MRE11, PERP, TOP2A, ITGA3, ITCH, SEC14L2, POU2F2,
FASN, IGFBP3, AXL, HES1, BDKRB2, YAP1, CCNB2, HELLS, ADA, TCF7L1, BRCA2, COL5A1, DLX6, TBXT, CEBPD, NRG1, SFN, GPX2, KRT5, GSK3B

Link: http://public.ndexbio.org/#/network/7d7360a8-6196-11e5-8ac5-06603eb7f303
